Organism: Homo sapiens
Source: Enrichr library GO Biological Process 2026
Set type: genes annotated to a Gene Ontology biological process
Resource: http://www.geneontology.org/

Genes (84):
AHCTF1, ATXN10, AURKA, AURKB, AURKC, BBS4, BCL2L1, BECN1, BIRC6, BLM, CALM1, CALM2, CALM3, CCDC66, CCP110, CDK2AP2, CETN2, CIB1, CSPP1, DLL1, DR1, EFHC1, ENTR1, ESRRB, EVI2B,
FGF1, FGFR2, FSD1, GIT1, GPR15LG, HDGF, HTR2B, INSC, KAT14, KAT2A, KDF1, KIF13A, KIF18B, KIF20A, KLHL13, KLHL21, KLHL9, MBIP, MLLT3, MYC, MYO19, NCOA3, NKX3-1, NLRP5, OOEP,
PDXP, PIK3C3, PIK3R4, PIN1, PLK1, PLK3, POU5F1, PRC1, PRDM15, RAB11A, RAB11FIP3, RAB11FIP4, RACK1, SETD2, SFN, SFRP2, SGF29, SH3GLB1, SHH, SIRT2, SMYD5, SUSD2, TADA2A, TADA3, TAL1,
TLE6, TP63, TXNIP, UVRAG, WDR5, YEATS2, YME1L1, ZFYVE26, ZZZ3

Set: Regulation of Cell Division (GO:0051302)
